Organism: Homo sapiens
Source: Enrichr library Rummagene signatures
Set type: gene sets mined from supplementary tables of open-access papers
Resource: https://rummagene.com/

Labelled down (74):
RPL39 HAMP PRDM16 TOB2 SRCAP MAP3K5 WDR77 HMGA1 ELP1 TARBP2 JUN RBPJ RPLP0 MRTFA MYBBP1A SMARCD1 MN1 FZD2 ZMIZ2 HCFC1 KLF6 NUP85 POLR2H SETD7 EIF2AK3
INPPL1 ZBTB16 RFX5 NOSTRIN SIRT6 SLC9A1 PSMB10 ZNF598 SHC1 INHA TRIB1 PIM1 OTUD7B HNRNPUL1 NFKBIB NME2P1 NME2 HIF1A HSF1 SMARCD2 ZFHX3 NOS1 NPAS2 NME1-NME2 MKNK2
RBM39 PLA2G10 FGF10 PIWIL2 RPLP0P6 ETV6 G6PC1 MAPK6 SAMHD1 ZBTB7A RPS2 PARP10 OTX1 POLD1 PPRC1 RAF1 PINK1 PSMD3 TET3 IRF7 HMG20B ERF PLA2G1B H1-2

Gene list: PMC6547541-13059 2019 1713 MOESM2 ESM.xlsx-Deg DN-Unnamed 19
Study: PMC6547541
